# N-acetyltransferase activity

Organism: Saccharomyces cerevisiae S288C
Source: Gene Ontology annotations
Aspect: molecular function
Evidence codes: IBA biological aspect of ancestor; IDA direct assay; IEA electronic annotation; IMP mutant phenotype; NAS non-traceable author statement

Catalysis of the transfer of an acetyl group to a nitrogen atom on the acceptor molecule.

Genes annotated directly (8):
- ATF1 (alcohol O-acetyltransferase): enables, IBA
- ATF2 (alcohol O-acetyltransferase): enables, IBA
- HPA3 (D-amino-acid N-acetyltransferase): enables, IDA PMID:23775086; IBA; IEA
- KRE33 (ribosome biosynthesis protein KRE33): enables, IEA
- SLI1 (N-acetyltransferase): enables, IDA PMID:15025559; IMP PMID:15025559; IBA
- PBI1 (Pbi1p): enables, IBA
- HPA2 (histone acetyltransferase): enables, IDA PMID:23775086; IBA; IEA
- PAA1 (polyamine acetyltransferase): enables, IEA

Complexes and other annotated entities (1):
- Elongator holoenzyme complex: enables, NAS PMID:27974378

Further genes annotated to more specific terms (33):
AHC1, ARD1, EAF6, ECO1, EPL1, ESA1, GCN5, GNA1, HAT1, HAT2, IAT4, MAK10, MAK3, MAK31, MDM20, NAT1, NAT3, NAT4, NAT5, NGG1, PBS2, RPN11, RTT109, SAS2, SAS3,
SAS4, SAS5, SGF73, TAF1, TRA1, YIR042C, YNG1, YNG2

Identifier: GO:0008080
Parent terms: is a acetyltransferase activity
Child terms with annotated genes: aralkylamine N-acetyltransferase activity (4); diamine N-acetyltransferase activity (1); glucosamine 6-phosphate N-acetyltransferase activity (1); protein N-acetyltransferase activity (31); azetidine-2-carboxylic acid acetyltransferase activity (1); tRNA cytidine N4-acetyltransferase activity (1); mRNA cytidine N-acetyltransferase activity (1); 18S rRNA cytidine N-acetyltransferase activity (1)
